abnormal internal male genitalia morphology
Mus musculus, Mouse Genome Informatics, Mammalian Phenotype annotations of single-gene genotypes

any structural anomaly of the internal masculine genital organs, including the testes, epididymides, deferent ducts, seminal vesicles, prostate, ejaculatory ducts, and bulbourethral glands

Identifier: MP:0009205
Synonyms: abnormal internal male genital organs; abnormal internal male genitals; abnormal organa genitalia masculina interna
Parent terms: is a abnormal male genitalia morphology
Child terms with annotated genes: abnormal testis morphology (1063); abnormal prostate gland morphology (68); abnormal bulbourethral gland morphology (8); abnormal seminal vesicle morphology (305); abnormal epididymis morphology (255); abnormal vas deferens morphology (23); abnormal efferent ductules of testis morphology (11); absent internal male genitalia (1); spermatocele (1)
Further genes annotated only to more specific terms: 1381

Genes whose perturbation gives this phenotype (6):
- Mei4 (meiotic double-stranded break formation protein 4): Mei4<tm1Bdm>/Mei4<tm1Bdm> PMID:20551173
- Gprc6a (G protein-coupled receptor, family C, group 6, member A): Gprc6a<tm1Ldq>/Gprc6a<tm1Ldq> PMID:19050760
- Esr1 (estrogen receptor 1 (alpha)): Esr1<tm1Ksk>/Esr1<tm1Ksk> PMID:8723431
- Hoxa (homeobox A cluster): Hoxa<tm1.1Ssp>/Hoxa<tm1.1Ssp> PMID:23760953
- Gnrhr (gonadotropin releasing hormone receptor): Gnrhr<Gt(181A6)Cmhd>/Gnrhr<Gt(181A6)Cmhd> PMID:20068010
- Lhx3 (LIM homeobox protein 3): Lhx3<tm1.1Sjr>/Lhx3<tm1.1Sjr> PMID:21149718
